Organism: Mus musculus
Source: TFLink, small- and large-scale evidence

Targets (676):
2410002F23Rik, 4833439L19Rik, 4933406P04Rik, A530084C06Rik, A930002H24Rik, Abca1, Abhd18, Aco2, Actl6a, Actr3, Adk, Agbl3, Agl, Agtpbp1, Aimp1, Ak6, Akap11, Alg12, Amdhd2, Anapc13, Anapc7, Angel1, Ankfy1, Ankle2, Ankra2,
Ankrd17, Ankrd24, Ap3m1, Ap4e1, Ap5m1, Arf3, Arl2bp, Arl8a, Ash2l, Asph, Asxl1, Atf2, Atf7, Atox1, Atp5f1c, Atp5mc1, Atp5mc3, Atp5pb, Atp6v1a, Atp6v1d, Atp9b, Atpsckmt, Auts2, Bag1, Bag4,
Banp, Bap1, Baz2b, Bcas3, Bckdha, Bcl10, Bclaf1, Blcap, Bms1, Brd2, Brf1, Btbd10, Bud31, Bzw1, Cactin, Camk2d, Camta1, Cand1, Cap1, Caprin1, Caprin2, Casp7, Ccar2, Ccdc28a, Ccdc62,
Cct5, Cct8, Cd2ap, Cdc5l, Cdca5, Cdk11b, Cdk12, Cdk5rap2, Cdk7, Celsr2, Cenpt, Cep41, Cep63, Cep76, Cfap184, Cfap20, Chaf1a, Chmp1a, Chuk, Ciapin1, Cip2a, Clhc1, Cnih4, Cnot10, Commd3,
Copb2, Coq9, Cox10, Cox11, Cox7a2l, Coxfa4, Crebzf, Creld2, Crim1, Ctdsp1, Cul5, Cux2, Cwc22, Cyp51, Dars1, Dbr1, Dcaf6, Dctn1, Dctn5, Ddhd2, Ddost, Ddx20, Ddx25, Ddx27, Ddx31,
Dedd2, Denr, Dguok, Dhps, Dipk2a, Dis3, Dlx2, Dmap1, Dmxl1, Dnaaf10, Dnaaf19, Dnajb4, Dnajb9, Dnajc27, Dph3, Dph6, Drg2, Dus1l, Dync1li2, Dzank1, Dzip3, Ecd, Edrf1, Eef1b2, Efcab7,
Eftud2, Ehd1, Eif2s1, Eif2s3x, Eif3e, Eif3i, Eif3l, Eif4a3, Eif4e2, Eif4enif1, Eif5, Eif5a2, Elmod2, Emc3, Eno4, Ercc6l2, Ergic2, Eri2, Errfi1, Etf1, Etfa, Exo5, Exoc1, Exoc5, Exosc10,
Exosc3, Exosc5, Faap20, Fadd, Fam135a, Fam149b, Fam162a, Fam216a, Fam76a, Fancd2, Farsb, Fbxo21, Fbxo22, Fbxw2, Fbxw8, Fgfr1op2, Fibp, Fktn, Fscn1, Fubp1, Fubp3, Gas2, Gdi2, Ggnbp2, Glce,
Gm26920, Gm28047, Gm29427, Gm42878, Gm43720, Gm9958, Gnptg, Golga1, Golm2, Gorab, Gpatch3, Gpc2, Gpn3, Gpr19, Grb2, Grk4, Gtf2h1, Gtf3c4, Gtf3c6, Hadha, Hadhb, Haspin, Hccs, Hdhd2, Herc1,
Herpud1, Hint1, Hmgb1, Hmgn1, Hnrnph3, Hoxa5, Hps4, Hps5, Hs2st1, Hspa4, Hspa9, Huwe1, Ice1, Icmt, Idh3g, Ift56, Ift74, Ift80, Inafm2, Ing4, Inpp5f, Ints13, Ipo13, Iqcg, Ireb2,
Irgq, Iscu, Itfg2, Itgb3bp, Iws1, Jarid2, Jrk, Katna1, Kazald1, Khdrbs1, Khsrp, Kif2a, Kif9, Kin, Klf10, Klf9, Klhdc2, Klhl18, Klhl22, Klhl35, Lamp1, Lars2, Letmd1, Lias, Lrr1,
Lrrc41, Lrsam1, Lsm1, Lsm14a, Lsm8, Luc7l2, Mad1l1, Mak16, Man1a2, Map3k7, Mapk14, Mapkapk5, Marchf7, Matr3, Mau2, Mboat2, Mbtps1, Mcm3, Mcts2, Mdh2, Mdn1, Med10, Med18, Med22, Meiosin,
Mettl16, Mettl26, Mff, Mfsd8, Micos10, Micu2, Mkks, Mkrn1, Mkrn3, Mms22l, Mob1a, Mob1b, Mon2, Mpc2, Mre11a, Mrpl51, Mrpl57, Mrps14, Mrps18a, Mrps27, Mrps35, Mrtfb, Msto1, Mtfr1l, Mtif2,
Mtmr2, Mtmr9, Mtnap1, Myef2, Myl12a, Naa25, Naa35, Naa50, Nat10, Natd1, Nbea, Ncapd2, Ncapg, Ncoa4, Ndufa10, Ndufa11, Ndufa7, Ndufs1, Nek9, Nfyc, Nkapd1, Nkrf, Nktr, Nmd3, Nme6,
Nnat, Noa1, Noc3l, Nol10, Nol11, Nol9, Nop14, Npm1, Nprl3, Nptn, Nr2e1, Nsun2, Nsun3, Nsun5, Nt5m, Ntaq1, Nudt1, Nup214, Nup85, Nvl, Ofd1, Otud6b, Oxnad1, Pafah1b2, Palb2,
Parg, Park7, Pbld1, Pbld2, Pcbd2, Pcgf1, Pcmtd1, Pdap1, Pdxp, Pes1, Pet100, Pfdn4, Pfkfb2, Pfn4, Pgs1, Phf14, Phf5a, Phf7, Pign, Pih1d2, Pik3ca, Pim3, Plod3, Pno1, Pole4,
Polr2b, Polr2e, Polr3b, Polr3f, Pomp, Pop7, Ppp4r3b, Pradc1, Prdx1, Prelid1, Prkab2, Prkar1a, Prpf31, Psmb2, Psmd12, Psmd5, Psmg2, Psph, Ptcd2, Ptges3, Ptgr2, Ptpdc1, Ptpn4, Ptprs, Puf60,
Pus3, Qrich1, Rab11a, Rab24, Rab33b, Rabggtb, Rac1, Rad17, Rangap1, Rbbp5, Rbm26, Rbm39, Rbm43, Rbpj, Rc3h2, Rdh14, Relch, Rexo4, Rexo5, Rfesd, Ribc2, Rimklb, Rnaseh2b, Rnf4, Rnpc3,
Rpl10a, Rpl11, Rpl12, Rpl13, Rpl17, Rpl18, Rpl21, Rpl24, Rpl26, Rpl27, Rpl27a, Rpl30, Rpl32, Rpl35a, Rpl4, Rpl7a, Rpl9, Rpp38, Rprd1b, Rps11, Rps12, Rps15, Rps19, Rps2, Rps23,
Rps27a, Rps28, Rps29, Rps3a1, Rps6, Rps7, Rraga, Rxrb, Rybp, Sae1, Sart3, Scamp5, Scrt1, Sec23ip, Sec62, Sec63, Selenof, Selenoo, Septin7, Sf3a3, Sf3b1, Sf3b2, Sft2d1, Sh3bp1, Sipa1l1,
Sirt6, Ska3, Skp1, Slc12a2, Slc25a4, Slc35b1, Slc39a13, Slc39a7, Slc4a1ap, Slc9a8, Slx4ip, Smad5, Smarcd2, Smc1b, Smc2, Smc4, Smdt1, Smg5, Smg7, Smndc1, Snhg16, Snrpb, Snx1, Snx15, Sox11,
Spag16, Spata33, Spdl1, Sphk2, Spry1, Srcap, Srd5a1, Srp19, Srrd, Srsf10, Ssbp1, Ssmem1, Ssr1, Ssr4, St13, Stag3, Stam, Stam2, Stk38l, Stpg2, Stt3a, Stxbp4, Styxl1, Suclg1, Suds3,
Sugp1, Sun2, Supt5, Supt7l, Supv3l1, Suv39h1, Tab3, Tacc3, Tada2b, Taf10, Taf9, Taok1, Tas1r1, Tasor2, Tbck, Tcf25, Tcof1, Tex10, Tex9, Tfpt, Tgs1, Thada, Thap2, Thumpd3, Timm23,
Timmdc1, Tipin, Tkt, Tle1, Tlx2, Tm9sf1, Tmco1, Tmed1, Tmem107, Tmem129, Tmem18, Tmem209, Tmem234, Tmem68, Tmem79, Tnfrsf9, Tnpo3, Tpra1, Trappc2, Trappc2b, Trim39, Troap, Tsn, Tspyl1, Tsr3,
Ttc14, Tti1, Tuba1a, Tubb4b, Tubgcp5, Tut7, Txndc15, Ube2b, Ube2d2a, Ube2d3, Ube2f, Ube2i, Ublcp1, Ubr3, Ugp2, Uhmk1, Uhrf2, Unc13b, Upf2, Upf3b, Uqcrh, Usf1, Uspl1, Utp15, Utp3,
Uvssa, Vars1, Vcf1, Vdac2, Vdac3, Vmac, Vps4b, Vps51, Vti1b, Wdr31, Wdr47, Wdr6, Wdr77, Xab2, Xpnpep3, Xpo6, Yae1d1, Yrdc, Ywhab, Yy1, Zbtb35, Zbtb38, Zbtb40, Zbtb5, Zcchc14,
Zfand5, Zfc3h1, Zfp105, Zfp219, Zfp280d, Zfp286, Zfp407, Zfp414, Zfp422, Zfp566, Zfp568, Zfp612, Zfp617, Zfp655, Zfp787, Zfp846, Zfp865, Zfp938, Zfpl1, Zkscan2, Zkscan8, Zmym3, Znhit1, Zranb2, Zwilch,
Zzz3

Transcription factor: Fev (FEV transcription factor, ETS family member)
